# telencephalon development (GO:0021537)

Organism: Rattus norvegicus
Source: miEAA, GO Annotations indirect mature

microRNAs (1):
- rno-miR-1-3p
